Organism: Homo sapiens
Source: Enrichr library ARCHS4 TFs Coexp
Set type: genes whose expression correlates most with the named gene across public RNA-seq samples
Resource: http://amp.pharm.mssm.edu/archs4

Genes (299):
TCF12 RTN3 ZNF558 ROBO2 TRDC ANKRD12 ZC3H7A XPR1 ABI2 EIF4A1P4 SRSF5 FOS TRAPPC2 FZD3 PDE1A ACTBP2 MYEF2 CALM2 ING3 CEP170 ZNF253 BTF3L4 ZNF606 UBE2E3 GRIK2
EFCAB5 AGBL4 USP11 PFN2 RBBP4P1 STMN1 MAGED4B NAP1L3 GABRA2 SCHIP1 NUGGC CRB1 MAPK10 DDX5 GARNL3 GABARAPL2 SLITRK3 RP11-17M15.2 TIA1 RP1-161N10.1 LLNLF-187D8.1 RUFY3 RP11-52B19.10 RP11-777B9.4 AP006285.1
ATF7IP CTNNA2 SENP7 NCR2 DPYSL2 TRIM2 SP9 FSTL5 AL365202.1 ZNF713 TUBB2B TUBB2A FAM13C KAT6B PAFAH2 SNCAIP MAGI2 ACTR10 FXYD6 SCAI POU3F4 SLC35E2A SMARCE1 JPT1 KIF3A
ZNF292 ACVR2A RP11-242D8.2 MARCKS FNBP1L SERINC1 NREP SCML4 PRMT2 RRN3P2 ZNF382 ATAD1 SLIRP-OT1 RP11-217O12.1 KBTBD6 ARMH4 RP11-646I6.3 VPS45 GPR12 ZNF677 GRIA3 CNPY1 NICN1 TMEM213 LHX6
TRO C14orf132 GPR19 MAPRE2 NKAIN3 TUBB3 RP11-293A21.2 GDAP1 RNF180 ADGRB3 IP6K2 LRP12 RP5-1198O20.5 DHPS PKIA IZUMO2 SLC16A14 BEX1 ZNF460 TMEM105 RO60 ZDHHC17 SRP14 ASTN1 C18orf32
TMED8 NOVA1 PAIP2 KLHL9 SOX4 APC MLLT11 GRIA2 CSRNP3 CLK4 CXADR ZNF714 KHDRBS2 KLRB1 RPL31P33 ZNF536 LINC00674 RP11-403B2.10 ELAVL2 JAM2 ACTL6B SCN3A GRIA4 SOX11 DPH6
ZNF737 EIF1B KCNK10 CDO1 CCDC184 ZBTB25 HCAR1 LINC02210 NDUFAF4P1 MAGEL2 FAM120B TRIB2 MARCHF6 GSTA4 PDCD6IPP2 PCDHB17P GNG2 PAPOLG RTN1 CBX5 BEX4 POU3F2 NOL4 DAAM1 TSPAN3
RUFY2 TTC3 NDUFA5 CA10 IFT81 TRMT10B ZNF599 KLHDC8A KMT2E RALYL RP3-403A15.5 KCTD6 MAGED4 MKRN3 ZDHHC15 FGF12 SH3GL2 ST8SIA1 TRIM36 ZFP14 NELL2 RCN2 KB-1980E6.2 EFR3B INA
KLHL7 ZNF626 PCDHA6 TERF2IP DPYSL5 SCN1A SARAF REEP1 MAP3K13 FUT9 FAM110B RP1-76C18.1 CTD-3006G17.2 NUDT11 PBOV1 WSB1 ATXN10 NCAM1 APOOL ZNF345 MATCAP1 VEZT SRGAP1 DNAH10OS HSDL1
LRFN5 LRRC49 DCLK2 NLGN3 FEZ1 ELMOD1 TMEM169 TAGLN3 TMEM196 ANKRD36B MAP2 CEP15 ELAVL4 FANCF CORT HCRTR2 SSBP2 ZC2HC1A NUDT3 BAZ2B GAD1 CRMP1 SNTG1 GABRA3 ZNF583
JAKMIP2 NCAN PBX3 KIDINS220 GRM6 BMERB1 BEND5 ITGB8 MAGED1 CTD-3138B18.4 FBXO21 DHFR2 TAF7 LAMTOR3 SRGAP3 ZNF667 ST6GAL2 YWHAQ PCDHA9 LYSMD1 PAFAH1B3 RFX3 ATAT1 PNMA1 PAK3
CDH8 PTGES3L MAS1 TTYH1 SLC4A10 ST8SIA2 GET1 C2orf80 ERCC6L2 NRXN3 SNX29P2 PDS5B MACROH2A2 KRT86 TOX3 AP006285.2 SETBP1 CD200 RP11-553K23.2 DACH1 ATF2 ZNF300 DRAXIN NXPH1

Set: TOX human tf ARCHS4 coexpression
